caps
Homo sapiens, Harmonizome dataset GeneRIF Biological Term Annotations

Set type: biological term
Association: gene-biological term associations from literature-supported statements describing functions of genes
Measurement: association by literature curation

Genes (9):
- CADPS (calcium dependent secretion activator)
- PYCARD (PYD and CARD domain containing)
- NLRP3 (NLR family pyrin domain containing 3)
- FABP5 (fatty acid binding protein 5)
- CD209 (CD209 molecule)
- DRD2 (dopamine receptor D2)
- TERT (telomerase reverse transcriptase)
- CAPS (calcyphosine)
- CADPS2 (calcium dependent secretion activator 2)
